Organism: Xenopus tropicalis
Source: Alliance of Genome Resources disease annotations
Evidence codes: IEA electronic annotation

Associated genes (4):
- cxcl8a.2 (C-X-C motif chemokine ligand 8a gene 2): marker via orthology, IEA based on Cxcl2 (Rno)
- cxcl8b.2 (C-X-C motif chemokine ligand 8b gene 2): marker via orthology, IEA based on Cxcl2 (Rno)
- nras (neuroblastoma RAS viral (v-ras) oncogene homolog): marker via orthology, IEA based on NRAS (Hsa)
- vdr (vitamin D receptor): marker via orthology, IEA based on VDR (Hsa)

Further genes annotated to more specific terms (10):
cftr, dcdc2, dnase1l2, gnrhr, gnrhr2/nmi, krt18, mhc2-dab, tnf, vegfa, vegfb

Disease: cholangitis
A bile duct disease that is an inflammation of the bile duct.
Identifier: DOID:9446
Synonyms: cholangitides
Parent terms: is a bile duct disease
Child terms with annotated genes: sclerosing cholangitis (11)
